Organism: Homo sapiens
Source: Harmonizome dataset GeneRIF Biological Term Annotations
Set type: biological term
Association: gene-biological term associations from literature-supported statements describing functions of genes
Measurement: association by literature curation

Genes (256):
RGS17 SPTBN2 MMP2 KRAS TP53 APOBEC3F F9 ADRB3 SLC6A4 MC4R TLR2 IGF1 TIRAP FGF1 CFI WFS1 KIR2DL3 IL15RA MPO NOS1AP DRD2 CYP2C8 IL15 AR SOD1
CYP1B1 ZEB1 SEPTIN9 PADI4 ESR2 PCSK1 MMP9 RP2 PTGS2 ADRB2 TMPRSS2 DNER HOMER1 BRAF CXCL10 SLC4A11 HRAS LPL MUC7 IL13 CFTR LIPC ELAC2 NOS3 IGF2R
LAMC1 MC3R GSTO1 ADA COL8A2 TMEM39A TSC22D3 ADCYAP1R1 VWF GRK4 IL2RA CFHR5 SLC5A8 HTR3B ZEB2 FCGR3A ZPBP2 GSTM1 LDLR KIR2DL5A MYH9 GIGYF2 VDR PTPN22 ERG
CEBPB CYB5A ADIPOQ CYP2E1 XRCC1 TERT SLC40A1 ABCC5 ADH1C PLA2G7 ESR1 KITLG CHEK2 OPRD1 FECH RNF10 BRCA2 IKZF3 HLA-A NHS MBTPS1 NOL11 ABCC11 RNASEL RRP9
FEV UTP4 ACE PGR JAZF1 DPYSL2 IL6 IGF1R STX11 RPGR IL2 PDX1 LTF ORMDL3 CD14 MSX1 MICA CFH SYN3 NEWENTRY ISL1 SORL1 PTPN1 EGFR CHRNA3
COMT TPP1 SLC16A11 PON1 CYP2A6 MED12 IL17A TNF SLC2A9 NPHS2 CYP2B6 HHIP CYP19A1 FGFR2 ATL1 MECP2 HLA-B STAC3 IRF1 EDN1 C3 HOXA10 CDH1 MT-TS1 HOMER2
APOL1 MSR1 TGFB1 HBA1 KIR2DS1 ADH7 DRD5 ABCA4 TLR1 CYP1A1 SEMA7A KIR2DL2 EPHX2 EDNRB MBL2 SELP HFE CRHBP TMC1 ALAS2 APOE MCOLN1 IDS KCNMB1 KLF11
IRF8 SCN5A FGF23 CYP2C9 MTA1 RAD51 CASQ1 MSH2 CYP3A5 SHBG MYOC PHRF1 MIR182 PSMA6 PSPHP1 NOD2 AMH APP FTO TBX22 BRCA1 PIK3CA SCN1A ARSB IFNL3
HIF1A NPPA PDE4D LRRK2 ABCB1 SGCG GJB6 OGG1 RTN4 TCF7L2 GJB2 APOA1 FKTN HLA-DRB1 CYP2C19 DKC1 INS ENPP1 TGFB3 UNC13D NTRK2 GSTT1 COCH SLC7A9 FLG2
GNE ERBB2 PBX1 CHAT GJA3 TNFSF11 LPA COL4A3 ACKR1 PDCD1 GSTT2 HLA-DRB3 IDH1 MYH8 TLR4 CRP KCNQ4 ALDOB EPHB2 CYP2D6 TSC1 BDNF CHRNA5 ALDH2 BTC
GSTP1 ACTN3 NGFR DMD CYP3A4 IRF6

Gene list: american
